GO term: protein folding chaperone
Species: Mus musculus
Database: Gene Ontology annotations
Description: Binding to a protein or a protein-containing complex to assist the protein folding process.
Identifier: GO:0044183
Synonyms: protein binding involved in protein folding
Parent terms: is a molecular_function
Child terms with annotated genes: ATP-dependent protein folding chaperone (19)
Aspect: molecular function
Evidence codes: IBA biological aspect of ancestor; IDA direct assay; IEA electronic annotation; IMP mutant phenotype; IPI physical interaction; ISO sequence orthology; ISS sequence or structural similarity; TAS traceable author statement

Genes annotated directly (30):
- Calr3 (calreticulin 3): enables, IMP (occurs in sperm; has input Adam3) PMID:22357757
- Ccdc47 (coiled-coil domain containing 47): contributes to, IBA | enables, ISS; IEA; ISO
- Cdc123 (cell division cycle 123): enables, ISS; IBA
- Clgn (calmegin): enables, IMP (occurs in sperm; has input Adam2) PMID:22357757
- Dnaja3 (DnaJ heat shock protein family (Hsp40) member A3): enables, IPI with UniProtKB:Q61698 PMID:11116152; IEA
- Dnajb1 (DnaJ heat shock protein family (Hsp40) member B1): enables, IDA PMID:27496612
- Dnajb11 (DnaJ heat shock protein family (Hsp40) member B11): enables, IDA PMID:11584023
- Dnajb6 (DnaJ heat shock protein family (Hsp40) member B6): enables, ISO; IBA
- Dnajb8 (DnaJ heat shock protein family (Hsp40) member B8): enables, ISO; IBA; IEA
- Fkbp8 (FK506 binding protein 8): enables, IMP PMID:29916806; IBA; IEA; ISO PMID:29916806
- Hsp90aa1 (heat shock protein 90, alpha (cytosolic), class A member 1): enables, IMP (occurs in hippocampal neuron; has input Kif5c; causally upstream of establishment of cell polarity) PMID:24286867; IMP PMID:27496612; ISO; IEA
- Hsp90ab1 (heat shock protein 90 alpha (cytosolic), class B member 1): enables, IMP (part of protein folding) PMID:17517623; IMP (occurs in hippocampal neuron; has input Kif5c; causally upstream of establishment of cell polarity) PMID:24286867; IMP PMID:27496612; ISO; 1 more
- Hsp90b1 (heat shock protein 90, beta (Grp94), member 1): enables, IEA; ISO; ISO (part of insulin processing; occurs in endoplasmic reticulum lumen) PMID:30670477
- Hspa1a (heat shock protein family A (Hsp70) member 1A): enables, IDA PMID:27496612; IBA; IEA; ISO
- Hspa1b (heat shock protein family A (Hsp70) member 1B): enables, IDA PMID:27496612; IBA; IEA; ISO
- Hspa5 (heat shock protein family A (Hsp70) member 5): enables, IDA PMID:23123197; IBA; ISO; IEA
- Hspa8 (heat shock protein family A (Hsp70) member 8): enables, IPI with Ccnd1 (has input Ccnd1) PMID:12588994; IPI with Cdk4 (has input Cdk4) PMID:12588994; IBA; ISO; 1 more
- Hspb1 (heat shock protein family B (small) member 1): enables, IMP PMID:10727931; IMP PMID:19021764; ISS; IEA; 1 more
- Hspe1 (heat shock protein 1 (chaperonin 10)): enables, IEA
- Hspe1-rs1 (heat shock protein 1 (chaperonin 10), related sequence 1): enables, IEA
- Mesd (mesoderm development LRP chaperone): enables, IDA (has input Lrp6; part of protein folding; part of protein localization to plasma membrane; part of positive regulation of Wnt signaling pathway; occurs in endoplasmic reticulum) PMID:12581525; IDA (has input Lrp5; part of protein folding; part of protein localization to plasma membrane; part of positive regulation of Wnt signaling pathway; occurs in endoplasmic reticulum) PMID:12581525
- Pdcl3 (phosducin-like 3): enables, ISO; IBA; IEA
- Ric3 (RIC3 acetylcholine receptor chaperone): enables, IDA PMID:19812337; IBA
- Ric8a (RIC8 guanine nucleotide exchange factor A): enables, IDA PMID:22114146; IBA; ISO; IEA
- Ric8b (RIC8 guanine nucleotide exchange factor B): enables, IDA PMID:22114146; IDA (has input Gnas) PMID:36931277; IDA (has input Gnal) PMID:36931277; IBA
- Serpinh1 (serine (or cysteine) peptidase inhibitor, clade H, member 1): enables, IDA PMID:10862616
- Tbce (tubulin-specific chaperone E): enables, TAS PMID:12446740
- Wdr83os (WD repeat domain 83 opposite strand): enables, IEA; ISS; IBA; ISO
- Zmynd10 (zinc finger, MYND domain containing 10): enables, IMP PMID:29916806
- Zpr1 (ZPR1 zinc finger): enables, ISS

Genes annotated directly: enables, IEA; ISO (20):
Ahsa1, Atpaf2, Calr, Cct2, Cct3, Cct4, Cct5, Cct6b, Cct7, Cct8, Cd74, Cmc1, Coa3, Cox14, Hspb6, Nmnat3, Pdia3, Pfdn2, Tapbp, Tcp1

Genes annotated directly: enables, IBA; ISO (4):
- Cox19 (cytochrome c oxidase assembly protein 19)
- Dnlz (DNL-type zinc finger)
- Pfdn1 (prefoldin 1)
- Tsc1 (TSC complex subunit 1)

Genes annotated directly: enables, ISO (10):
St13, Aplf, Anp32e, Wipf1, Pdilt, Cct6a, Khsrp, Aip, Dffa, Hypk

Genes annotated directly: enables, IBA (11):
- Hspa9 (heat shock protein family A (Hsp70) member 9)
- Hspa1l (heat shock protein 1-like)
- Hspa2 (heat shock protein family A (Hsp70) member 2)
- Dnajb3 (DnaJ heat shock protein family (Hsp40) member B3)
- Dnajb7 (DnaJ heat shock protein family (Hsp40) member B7)
- Hspa13 (heat shock protein family A (Hsp70) member 13)
- Psmd9 (proteasome (prosome, macropain) 26S subunit, non-ATPase, 9)
- Hspa14 (HSPA14, heat shock protein family A (Hsp70) member 14)
- Lyrm7 (LYR motif containing 7)
- Pbdc1 (polysaccharide biosynthesis domain containing 1)
- Pet100 (PET100 homolog)

Further genes annotated to more specific terms (6):
- Clpx (caseinolytic mitochondrial matrix peptidase chaperone subunit)
- Lonp1 (lon peptidase 1, mitochondrial)
- Cct8l1 (chaperonin containing TCP1 subunit 8-like 1)
- Trap1 (TNF receptor-associated protein 1)
- Tor1a (torsin family 1, member A (torsin A))
- Hspd1 (heat shock protein 1 (chaperonin))
